# CHEMBL186113

Organism: Homo sapiens
Source: DSigDB
Evidence: Therapeutic Target Database

Inhibitor (4):
ADORA1 ADORA2B ADORA3 ADORA2A
